Set: ALPI
Species: Homo sapiens
Database: Harmonizome dataset DEPOD Substrates of Phosphatases
Description: alkaline phosphatase, intestinal. There are at least four distinct but related alkaline phosphatases: intestinal, placental, placental-like, and liver/bone/kidney (tissue non-specific). The intestinal alkaline phosphatase gene encodes a digestive brush-border enzyme. This enzyme is a component of the gut mucosal defense system and is thought to function in the detoxification of lipopolysaccharide, and in the prevention of bacterial translocation in the gut. [provided by RefSeq, Dec 2014] (NCBI Entrez Gene Database, 248)
Link: http://www.koehn.embl.de/depod/showp.php?gene=ALPI
Set type: phosphatase
Association: substrate-phosphatase associations from curation of literature and protein informatics databases
Measurement: association by data aggregation

Genes (2):
CD36 H2AC13
